Organism: Homo sapiens
Source: miEAA, NPInter mature

microRNAs (39):
- hsa-miR-1179
- hsa-miR-1243
- hsa-miR-1266-5p
- hsa-miR-1271-3p
- hsa-miR-138-2-3p
- hsa-miR-139-3p
- hsa-miR-149-3p
- hsa-miR-182-3p
- hsa-miR-186-3p
- hsa-miR-18b-3p
- hsa-miR-193a-3p
- hsa-miR-193b-3p
- hsa-miR-296-3p
- hsa-miR-300
- hsa-miR-3121-3p
- hsa-miR-3127-5p
- hsa-miR-3144-3p
- hsa-miR-3173-3p
- hsa-miR-3184-5p
- hsa-miR-3197
- hsa-miR-3202
- hsa-miR-34a-3p
- hsa-miR-34c-5p
- hsa-miR-381-3p
- hsa-miR-4278
- hsa-miR-4314
- hsa-miR-449a
- hsa-miR-449b-3p
- hsa-miR-487a-3p
- hsa-miR-510-5p
- hsa-miR-577
- hsa-miR-583
- hsa-miR-593-3p
- hsa-miR-615-3p
- hsa-miR-657
- hsa-miR-760
- hsa-miR-892b
- hsa-miR-935
- hsa-miR-96-5p

microRNA set: SHMT2
